positive regulation of snRNA transcription by RNA polymerase II
Bos taurus, Gene Ontology annotations

Any process that activates or increases the frequency, rate or extent of snRNA transcription mediated by RNA polymerase II.

Identifier: GO:1905382
Synonyms: positive regulation of snRNA transcription from Pol II promoter; positive regulation of snRNA transcription from RNA polymerase II promoter; up regulation of snRNA transcription from Pol II promoter; up regulation of snRNA transcription from RNA polymerase II promoter; up-regulation of snRNA transcription from Pol II promoter; up-regulation of snRNA transcription from RNA polymerase II promoter
Parent terms: is a positive regulation of transcription by RNA polymerase II; is a regulation of snRNA transcription by RNA polymerase II
Regulates: positively regulates snRNA transcription by RNA polymerase II
Aspect: biological process
Evidence codes: IEA electronic annotation; ISS sequence or structural similarity

Genes annotated directly (3):
- LARP7 (La ribonucleoprotein 7, transcriptional regulator): involved in, IEA
- MEPCE (methylphosphate capping enzyme): involved in, IEA
- MYOD1 (myogenic differentiation 1): involved in, ISS
